Organism: Mus musculus
Source: miEAA, miRTarBase mature

microRNAs (9):
mmu-miR-185-5p, mmu-miR-1943-5p, mmu-miR-210-3p, mmu-miR-3473a, mmu-miR-466d-5p, mmu-miR-466i-5p, mmu-miR-466k, mmu-miR-466l-5p, mmu-miR-882

microRNA set: Runx3
